Disease: mosaic variegated aneuploidy syndrome
Species: Rattus norvegicus
Database: Alliance of Genome Resources disease annotations
Description: A syndrome that is characterized by cell mosaicism where at least one-quarter of cells have an abnormal number of chromosomes.
Identifier: DOID:0080688
Synonyms: mosaic variegated aneuplody microcephaly syndrome; mosaic variegated aneuploidy syndromes; Warburton-Anyane-Yeboa Syndrome
Parent terms: is a chromosomal disease; is a intellectual disability; is a microcephaly; is a syndrome
Child terms with annotated genes: mosaic variegated aneuploidy syndrome 4 (1); mosaic variegated aneuploidy syndrome 7 with inflammation and tumor predisposition (1); mosaic variegated aneuploidy syndrome 1 (1); mosaic variegated aneuploidy syndrome 2 (1); mosaic variegated aneuploidy syndrome 3 (1)
Evidence codes: IEA electronic annotation

Associated genes (2):
- Smc5 (structural maintenance of chromosomes 5): implicated via orthology, IEA based on SMC5 (Hsa)
- Slf2 (SMC5/6 complex localization factor 2): implicated via orthology, IEA based on SLF2 (Hsa)

Further genes annotated to more specific terms (5):
Cep57, Cenatac, Mad1l1, Bub1b, Trip13
